Organism: Homo sapiens
Source: Harmonizome dataset DrugBank Drug Targets
Set type: drug
Association: protein-drug associations by manual literature curation
Measurement: association by literature curation

Genes (32):
ADRA1A, ADRA1B, ADRA2A, ADRA2B, ADRA2C, ADRB1, CHRM1, CHRM2, CHRM3, CHRM4, CHRM5, DRD1, DRD2, DRD3, DRD4, DRD5, HRH1, HRH2, HRH4, HTR1A, HTR1B, HTR1D, HTR1E, HTR2A, HTR2C,
HTR3A, HTR5A, HTR6, HTR7, SLC6A2, SLC6A3, SLC6A4

Set: Loxapine
A dibenzoxazepine that has formula C18H18ClN3O. (Chemical Entities of Biological Interest Ontology, CHEBI_50841)
Link: http://www.drugbank.ca/drugs/DB00408
